Organism: Homo sapiens
Source: DisGeNET, all sources
Class: Individual Behavior

Score 0.1 to 0.3 (176):
ADSL, AMT, ANK3, ATP7B, CACNB4, ENTPD1, CHD2, CLCN2, CLCN4, CTNNB1, DDX3X, DHCR7, DNM1, DYNC1I2, DNMT3A, DPYD, ECM1, EEF1A2, EIF2S3, BPTF, FGF14, AFF2, FYN, GABRA1, GABRB3,
GABRD, GAMT, GCSH, GJB2, GLDC, GRIA3, GRN, HSD17B10, HDC, HNRNPH2, NDST1, IMPA1, KCNQ3, LEPR, MAB21L1, MANBA, MAOA, MAPT, MECP2, MGAT2, KMT2A, NAGLU, NDP, NONO, OCRL,
PAH, PAK3, PHEX, PIGH, MAPK10, PRNP, PRODH, PSEN1, PSMD12, RBBP8, RORB, SARS1, SCN1A, SLC2A1, SLC6A1, SLC6A8, SMARCA2, SMARCC2, SOX5, SOX11, SPAST, SPR, STIM1, SYN1, TBX1,
TBP, TCF4, TCF20, TRIO, TYROBP, UBE2A, VCP, TRIM26, ALDH5A1, DGCR6, ESS2, KDM5C, SMC1A, NAA10, FZD4, PLA2G6, CUL4B, JRK, SYNGAP1, SQSTM1, AP1S2, HERC2, TRIP12, NRXN1, FRMPD4,
RUSC2, FIG4, MED12, DGCR2, BCAP31, SLC25A13, WARS2, DEAF1, EBP, ZMYND11, CPLX1, PRSS23, WDR45, MAN1B1, CILK1, CEP152, MYT1L, NFASC, POGZ, VPS13A, CAMTA1, SATB2, CUX2, ADNP, ATP13A2,
ATXN10, SIN3A, SH2B1, CHMP2B, CNTNAP2, FOXP1, SETD2, NSDHL, RLIM, WAC, TREM2, DGCR8, PUS7, TMEM106B, BCOR, TTC19, PHIP, ELP2, PACS1, MBD5, KMT2E, INPP5E, KNL1, TBC1D24, ARID1B,
PCDH19, SLC52A2, TMEM231, EHMT1, TTI2, TRIM8, UQCC2, LINGO1, PIGY, TIMM50, PRRT2, SLC52A3, EFHC1, SLITRK1, UROC1, IRAK1BP1, HGSNAT, PTCHD1, NAGS, SASS6, C9orf72, LAMA1, WDR62, TMEM240, SLC6A17,
PTCHD1-AS

Disease: Aggressive behavior
UMLS: C0001807
